Relations of Homo sapiens CTNNA1 in curated interaction databases, through Pathway Commons

CTNNA1 interacts with ABLIM1 (BioGRID) [PMID 37381005]; ACADVL (HPRD) [PMID 16212417]; ACLY (BioGRID) [PMID 35831314]; ACTB (BioGRID/HPRD) [PMID 16212417, 34079125]; ACTG1 (HPRD) [PMID 16212417]; ACTG2 (HPRD) [PMID 16212417]; ACTN1 (IntAct/BioGRID/HPRD) [PMID 7790378, 25241761]; ACTN4 (HPRD) [PMID 16212417]; AFDN (IntAct/BioGRID/HPRD) [PMID 11907041, 23750010, 34079125, 37381005]; AFG3L2 (BioGRID) [PMID 34079125]; AGR2 (BioGRID) [PMID 30575818]; AHCY (IntAct/BioGRID) [PMID 28877994, 35831314]; AJUBA (HPRD) [PMID 12417594]; AKT1 (IntAct/BioGRID) [PMID 24412244]; ALB (HPRD) [PMID 16212417]; ALDOB (IntAct/BioGRID) [PMID 24412244]; ANG (IntAct) [PMID 28777577]; ANK3 (BioGRID) [PMID 34079125, 37381005]; ANKMY2 (BioGRID) [PMID 35831314]; ANKRD26 (BioGRID) [PMID 34079125]; ANKRD28 (BioGRID) [PMID 34079125]; ANP32B (HPRD) [PMID 16212417]; APC (IntAct/BioGRID) [PMID 7651399, 8259519, 20936779, 25241761, 26496610, 29045831 and 1 more]; APP (BioGRID) [PMID 21244100, 21832049]; AR (BioGRID) [PMID 32814769].
CTNNA1 interacts with ARAF (IntAct/BioGRID) [PMID 25852190]; ARHGAP21 (BIND/IntAct/BioGRID) [PMID 16184169, 32203420, 34079125]; ARHGAP23 (IntAct/BioGRID) [PMID 32203420]; ARHGAP32 (BioGRID) [PMID 34079125]; ARMC8 (IntAct/BioGRID) [PMID 18215130, 30482882]; ARRB2 (IntAct/BioGRID) [PMID 17620599, 25241761]; ATG16L1 (BioGRID) [PMID 37689310]; ATXN10 (BioGRID) [PMID 35831314]; AXIN1 (IntAct/BioGRID) [PMID 26496610]; BAAT (IntAct/BioGRID) [PMID 24412244]; BCL9 (IntAct) [PMID 17052462]; BCR (BioGRID) [PMID 34079125]; BRCA1 (BioGRID) [PMID 26831064]; BTRC (BioGRID) [PMID 25900982]; C11orf52 (BioGRID) [PMID 34079125]; C1QBP (HPRD) [PMID 16212417]; CA9 (BioGRID/HPRD) [PMID 14567991]; CAND1 (BioGRID) [PMID 35831314]; CARM1 (BioGRID) [PMID 35831314]; CARS1 (BioGRID) [PMID 35831314]; CAT (BioGRID) [PMID 37381005]; CAV1 (BioGRID) [PMID 34079125]; CCDC180 (IntAct/BioGRID) [PMID 24412244]; CCDC8 (BioGRID) [PMID 24711643]; CCDC85C (BioGRID) [PMID 34079125].
CTNNA1 interacts with CCDC88A (BioGRID) [PMID 34079125]; CCDC88C (BioGRID) [PMID 34079125]; CCT8 (BioGRID) [PMID 35831314]; CD44 (BioGRID) [PMID 37381005]; CD81 (IntAct) [PMID 32900848]; CDC42 (BioGRID) [PMID 31478661, 31871319]; CDC5L (IntAct/BioGRID) [PMID 20467437]; CDH1 (IntAct/DIP/BioGRID/HPRD) [PMID 7542250, 7954478, 8227214, 9233779, 10381631, 11080149 and 9 more]; CDH12 (BioGRID) [PMID 33961781]; CDH15 (HPRD) [PMID 9168809]; CDH2 (BioGRID/HPRD) [PMID 12604612, 14625392, 22939629, 35271311]; CDH3 (BioGRID/HPRD) [PMID 1924379, 10381631, 10910767]; CDH5 (IntAct/BioGRID/HPRD) [PMID 9434630, 12003790, 17057644, 28514442, 33961781]; CDH8 (IntAct/BioGRID) [PMID 28514442, 33961781]; CDK9 (BioGRID) [PMID 26209609]; CENPF (BioGRID) [PMID 34079125]; CEP131 (BioGRID) [PMID 34079125]; CEP350 (IntAct/DIP/BioGRID) [PMID 25764135, 34079125]; CEP55 (BioGRID) [PMID 37381005]; CFAP298 (BioGRID) [PMID 26472760]; CFTR (IntAct/BioGRID) [PMID 26618866, 36012204]; CGN (BioGRID) [PMID 34079125]; CIT (BioGRID) [PMID 31586073]; CLEC4A (BioGRID) [PMID 33961781]; CLEC4D (BioGRID) [PMID 34709727].
CTNNA1 interacts with CLMN (BioGRID) [PMID 34079125, 37381005]; COPS5 (IntAct/BioGRID) [PMID 21145461, 31950832]; CPA4 (BioGRID) [PMID 35831314]; CSK (IntAct/BioGRID) [PMID 31980649]; CSNK2A1 (BioGRID) [PMID 19941816]; CTBP1 (IntAct/BioGRID) [PMID 21900206]; CTDSPL (IntAct/BioGRID) [PMID 27880917]; CTNNA2 (BioGRID) [PMID 33961781, 34079125]; CTNNA3 (BioGRID) [PMID 23718855]; CTNNB1 (BIND/IntAct/DIP/BioGRID/HPRD) [PMID 7706414, 7954478, 9512503, 9762469, 11080149, 11179419 and 19 more]; CTNNBIP1 (IntAct/BioGRID) [PMID 28514442, 33961781]; CTNND1 (BioGRID) [PMID 7651399, 34079125, 37381005]; CTSV (IntAct/BioGRID) [PMID 24412244]; CTTN (IntAct/BioGRID) [PMID 22863883, 28877994]; CUL2 (BioGRID) [PMID 22863883]; CUL7 (BioGRID) [PMID 31343991]; CYFIP1 (BioGRID) [PMID 37381005]; DDR2 (IntAct/BioGRID) [PMID 35384245]; DISC1 (IntAct) [PMID 31413325]; DLD (IntAct/BioGRID) [PMID 29128334]; DLG1 (BioGRID/HPRD) [PMID 9512503]; DLG5 (BioGRID) [PMID 34079125]; DMD (IntAct/BioGRID) [PMID 26344197, 28514442]; DNAJC5 (BioGRID) [PMID 33957083]; DSG2 (BioGRID) [PMID 34079125].
CTNNA1 interacts with DTNA (BioGRID) [PMID 34079125]; DUSP10 (BioGRID) [PMID 28675297]; DUSP4 (IntAct/BioGRID) [PMID 31980649]; DVL1 (BioGRID) [PMID 34079125]; DYRK1A (IntAct) [PMID 35914814]; E2F3 (IntAct) [PMID 22157815]; E2F4 (BioGRID) [PMID 35253629]; ECD (BioGRID) [PMID 34079125, 37381005]; ECT2 (IntAct/DIP) [PMID 22750944]; ECT2L (IntAct/BioGRID) [PMID 32203420]; EEF1A1 (BioGRID) [PMID 35831314]; EFTUD2 (BioGRID) [PMID 28515276]; EGFR (IntAct/BioGRID) [PMID 15657067, 24189400, 25241761, 35384245, 37381005]; EGLN3 (BioGRID) [PMID 26972000]; EIF4A1 (BioGRID) [PMID 35831314]; EIF4B (BioGRID) [PMID 22863883]; EIF4ENIF1 (BioGRID) [PMID 34133714]; ELOB (BioGRID) [PMID 35831314]; ENTR1 (BioGRID) [PMID 34079125]; EPB41L2 (BioGRID) [PMID 35831314]; EPB41L4A (BioGRID) [PMID 34079125]; EPHA4 (IntAct/BioGRID) [PMID 35384245]; EPHA7 (IntAct/BioGRID) [PMID 35384245]; EPRS1 (BioGRID) [PMID 35831314]; ERBIN (BioGRID) [PMID 34079125, 37381005].
CTNNA1 interacts with EZR (BioGRID) [PMID 34079125]; F2RL1 (IntAct/BioGRID) [PMID 28298427]; F2RL2 (HPRD) [PMID 17057644]; FAM110B (BioGRID) [PMID 34079125]; FASN (BioGRID) [PMID 35831314]; FBP1 (IntAct/BioGRID) [PMID 24412244]; FBP2 (IntAct/BioGRID) [PMID 24412244]; FBXW11 (BioGRID) [PMID 25332235, 25900982]; FERMT2 (BioGRID) [PMID 37381005]; FGFR1 (IntAct/BioGRID) [PMID 35384245]; FLOT1 (BioGRID) [PMID 34079125]; FLRT1 (BioGRID) [PMID 33961781]; FRAT2 (IntAct/BioGRID) [PMID 24412244]; GARS1 (BioGRID) [PMID 22863883]; GLDC (BioGRID) [PMID 34244482]; GRB10 (IntAct/BioGRID) [PMID 31980649]; GSK3A (IntAct/BioGRID) [PMID 26496610]; GSK3B (BioGRID) [PMID 30711629]; HERC2 (IntAct/BioGRID) [PMID 25476789, 29426014, 34079125]; HNF4A (BIND) [PMID 14988562]; HNRNPA3 (BioGRID) [PMID 35831314]; HRAS (IntAct/BioGRID) [PMID 24412244]; HSD17B10 (IntAct/BioGRID) [PMID 29128334]; HSD17B3 (IntAct/BioGRID) [PMID 24412244]; HSP90AA1 (HPRD) [PMID 16212417].
CTNNA1 interacts with HSPA13 (IntAct) [PMID 35914814]; HSPA1A (HPRD) [PMID 16212417]; HSPA1B (HPRD) [PMID 16212417]; HSPA5 (IntAct/BioGRID/HPRD) [PMID 16212417, 26496610]; HSPA8 (BioGRID) [PMID 32687490]; HSPA9 (HPRD) [PMID 16212417]; HSPD1 (HPRD) [PMID 16212417]; HSPH1 (BioGRID) [PMID 22863883]; ILK (IntAct/BioGRID) [PMID 25852190]; INSIG1 (BioGRID) [PMID 32322062]; IPO9 (BioGRID) [PMID 35831314]; IQSEC1 (BioGRID) [PMID 16807291]; ITFG1 (BioGRID) [PMID 25437307]; JCAD (BioGRID) [PMID 34079125]; JUN (IntAct) [PMID 25609649]; JUP (IntAct/BioGRID/HPRD) [PMID 7650039, 9110993, 9762469, 14517306, 20936779, 22939629 and 5 more]; KARS1 (BioGRID) [PMID 35831314]; KCNK3 (IntAct) [PMID 36012204]; KIAA1217 (BioGRID) [PMID 34079125]; KIAA1671 (BioGRID) [PMID 34079125]; KIDINS220 (BioGRID) [PMID 34079125]; KIF14 (BioGRID) [PMID 34079125]; KRAS (IntAct/BioGRID) [PMID 30194290, 34079125]; KRT1 (HPRD) [PMID 16212417]; KRT18 (BioGRID/HPRD) [PMID 16212417, 35831314].
CTNNA1 interacts with KRT8 (HPRD) [PMID 16212417]; KRT9 (HPRD) [PMID 16212417]; L1TD1 (IntAct) [PMID 25702638]; LAMP1 (IntAct/BioGRID) [PMID 29568061]; LCK (BioGRID) [PMID 34079125]; LIMA1 (IntAct/DIP) [PMID 18093941]; LIMD1 (BioGRID) [PMID 34079125]; LMBR1L (BioGRID) [PMID 31073040]; LMNA (HPRD) [PMID 16212417]; LMO7 (BioGRID) [PMID 34079125]; LPP (BioGRID) [PMID 37381005]; LRATD2 (BioGRID/HPRD) [PMID 12477722]; LRRC49 (BioGRID) [PMID 34079125]; LRRK2 (IntAct) [PMID 31046837]; LSM14B (BioGRID) [PMID 35831314]; LYN (BioGRID) [PMID 34079125]; LZTS2 (BioGRID) [PMID 34079125]; MACF1 (BioGRID) [PMID 34079125]; MAGED2 (BioGRID) [PMID 34079125]; MAGI1 (BioGRID) [PMID 34079125]; MAP2K1 (IntAct/BioGRID) [PMID 24412244]; MAP2K3 (IntAct/BioGRID) [PMID 31980649]; MAP4K4 (BioGRID) [PMID 34079125, 37381005]; MAPRE1 (IntAct/BioGRID) [PMID 26496610, 29162697]; MAPT (IntAct) [PMID 35063084].
CTNNA1 interacts with MARCKS (BioGRID) [PMID 34079125]; MARK3 (BioGRID) [PMID 34079125]; MAT2A (BioGRID) [PMID 35831314]; MCM2 (BioGRID) [PMID 25963833]; MCM7 (IntAct) [PMID 23764002]; MET (IntAct/BioGRID) [PMID 35384245]; MOB3C (BioGRID) [PMID 37536630]; MSN (BioGRID) [PMID 35831314]; MTNR1A (IntAct/BioGRID) [PMID 26514267]; MTNR1B (IntAct/BioGRID) [PMID 26514267]; MYC (BioGRID) [PMID 35013218]; MYO7A (BioGRID/HPRD) [PMID 11080149]; NANS (IntAct/BioGRID) [PMID 24412244]; NAP1L1 (BioGRID) [PMID 34079125, 37381005]; NAP1L4 (BioGRID) [PMID 37381005]; NAPA (IntAct) [PMID 28877994]; NAPG (IntAct) [PMID 28877994]; NDUFAF4 (BioGRID) [PMID 34079125]; NEBL (BioGRID) [PMID 34079125]; NEK4 (IntAct/BioGRID) [PMID 27173435]; NFKBIA (IntAct/DIP) [PMID 24509793]; NHERF2 (IntAct/BioGRID) [PMID 27173435]; NHS (BioGRID) [PMID 34079125]; NHSL1 (BioGRID) [PMID 34079125]; NIPSNAP2 (HPRD) [PMID 16212417].
CTNNA1 interacts with NRAS (IntAct) [PMID 30194290]; NTRK1 (BioGRID) [PMID 25921289]; NTRK3 (IntAct/BioGRID) [PMID 35384245]; NUMB (BioGRID) [PMID 37381005]; NUP155 (BioGRID) [PMID 34079125]; OBI1 (IntAct/BioGRID) [PMID 20936779, 33643786]; OBSL1 (BioGRID) [PMID 24711643]; OCLN (BioGRID) [PMID 34079125, 37381005]; OSBP (BioGRID) [PMID 22863883]; OVOL2 (BioGRID) [PMID 35896951]; PARD3 (IntAct/BioGRID) [PMID 17057644, 34079125, 37381005]; PARP1 (BioGRID) [PMID 35013556]; PDHA1 (IntAct/BioGRID) [PMID 29128334]; PDLIM7 (BioGRID) [PMID 37381005]; PEAK1 (BioGRID) [PMID 34079125]; PHACTR4 (BioGRID) [PMID 34079125, 37381005]; PHGDH (IntAct) [PMID 28877994]; PIPOX (HPRD) [PMID 16212417]; PKD1 (HPRD) [PMID 11274246]; PKHD1 (BioGRID) [PMID 34079125, 37381005]; PKP2 (BioGRID) [PMID 34079125]; PKP4 (BioGRID) [PMID 34079125]; PLCH1 (BioGRID) [PMID 34079125]; PLEKHA4 (BioGRID) [PMID 31091453]; PLEKHA5 (BioGRID) [PMID 34079125, 37381005].
CTNNA1 interacts with PLEKHA6 (BioGRID) [PMID 34079125]; PLEKHA7 (IntAct/BioGRID) [PMID 28877994, 34079125]; PLS3 (BioGRID) [PMID 35831314]; POLA2 (BioGRID) [PMID 35831314]; POLR2E (HPRD) [PMID 16212417]; PPP1R13B (BioGRID) [PMID 34079125]; PRKN (BioGRID) [PMID 35509820]; PRMT3 (BioGRID) [PMID 22863883]; PRPF19 (BioGRID) [PMID 35831314]; PSEN1 (BioGRID/HPRD) [PMID 10635315]; PSMA4 (BioGRID) [PMID 35831314]; PSMD13 (BioGRID) [PMID 35831314]; PTBP3 (IntAct) [PMID 22575643]; PTPN13 (BioGRID) [PMID 37381005]; PTPN14 (BioGRID) [PMID 12808048]; PTPRU (BioGRID) [PMID 28675297]; RAB35 (BioGRID) [PMID 34079125]; RAC1 (BioGRID) [PMID 31871319]; RAC2 (BioGRID) [PMID 31871319]; RAC3 (BioGRID) [PMID 31871319]; RACGAP1 (IntAct/DIP) [PMID 22750944]; RAD18 (BioGRID) [PMID 27377895]; RANBP1 (BioGRID) [PMID 35271311]; RAP1GDS1 (BioGRID) [PMID 34079125]; RASSF8 (BioGRID) [PMID 34079125].
CTNNA1 interacts with RBM26 (BioGRID) [PMID 34133714]; RECQL4 (BioGRID) [PMID 29229926]; RELA (IntAct/DIP) [PMID 24509793]; RHOA (IntAct/BioGRID) [PMID 31980649]; RHOB (BioGRID) [PMID 31871319, 34079125]; RHOC (BioGRID) [PMID 31871319]; RHOD (BioGRID) [PMID 31871319]; RHOF (BioGRID) [PMID 31871319]; RHOG (BioGRID) [PMID 31871319]; RHOJ (BioGRID) [PMID 31871319]; RHOQ (BioGRID) [PMID 31871319]; RINT1 (BioGRID) [PMID 34079125]; RPN1 (IntAct) [PMID 28877994]; RPN2 (BioGRID) [PMID 36168628]; RPRD1B (IntAct) [PMID 28877994]; RPSA (IntAct) [PMID 28877994]; RRBP1 (IntAct) [PMID 28877994]; RRM1 (BioGRID) [PMID 35831314]; RSPRY1 (IntAct) [PMID 28877994]; RYK (BioGRID) [PMID 21875946]; SAFB (IntAct) [PMID 28877994]; SAPCD1 (IntAct/BioGRID) [PMID 28514442]; SASH1 (BioGRID) [PMID 30480076]; SCRIB (BioGRID) [PMID 34079125, 37381005]; SDC4 (IntAct) [PMID 28877994].
CTNNA1 interacts with SDCBP (HPRD) [PMID 11179419]; SEC13 (IntAct) [PMID 28877994]; SEC23A (IntAct/BioGRID) [PMID 22863883, 28877994]; SEC23B (IntAct) [PMID 28877994]; SEC24C (IntAct) [PMID 28877994]; SEH1L (IntAct) [PMID 28877994]; SEMA7A (IntAct) [PMID 28877994]; SEPHS1 (IntAct) [PMID 28877994]; SEPTIN2 (IntAct/BioGRID) [PMID 28877994, 37381005]; SEPTIN7 (IntAct) [PMID 28877994]; SERPINH1 (IntAct/BioGRID) [PMID 28877994, 35831314]; SET (IntAct/HPRD) [PMID 16212417, 28877994]; SETD1A (IntAct) [PMID 28877994]; SF1 (IntAct) [PMID 28877994]; SFPQ (IntAct) [PMID 28877994]; SFRP2 (IntAct/BioGRID) [PMID 24412244]; SFRP4 (IntAct/BioGRID) [PMID 24412244]; SGF29 (IntAct) [PMID 28877994]; SGTA (IntAct) [PMID 28877994]; SH3GL1 (IntAct) [PMID 28877994]; SH3KBP1 (IntAct) [PMID 28877994]; SHKBP1 (IntAct) [PMID 28877994]; SIPA1L1 (BioGRID) [PMID 34079125]; SIPA1L3 (IntAct/BioGRID) [PMID 28877994, 34079125]; SIRT2 (BioGRID) [PMID 34079125].
CTNNA1 interacts with SIRT7 (BioGRID) [PMID 22586326]; SLAMF7 (IntAct/BioGRID) [PMID 28514442]; SLBP (IntAct) [PMID 28877994]; SLIRP (BioGRID) [PMID 33961781]; SMAD1 (IntAct/BioGRID) [PMID 24412244]; SMN1 (IntAct) [PMID 28877994]; SMN2 (IntAct) [PMID 28877994]; SMTN (IntAct) [PMID 28877994]; SNAP23 (BioGRID) [PMID 37381005]; SNCA (BioGRID) [PMID 36634849]; SNRNP70 (IntAct) [PMID 28877994]; SNW1 (IntAct) [PMID 20467437, 28877994]; SNX27 (BioGRID) [PMID 35831314]; SNX9 (IntAct) [PMID 28877994]; SORBS1 (IntAct/BioGRID) [PMID 28877994, 34079125]; SORBS2 (IntAct/BioGRID) [PMID 28877994, 34079125]; SPINT1 (IntAct) [PMID 28877994]; SPTAN1 (IntAct/HPRD) [PMID 11069925, 28877994]; SPTBN1 (IntAct/BioGRID) [PMID 11069925, 28877994, 37381005]; SQSTM1 (IntAct) [PMID 28877994]; SRC (IntAct) [PMID 28877994]; SRCIN1 (BioGRID) [PMID 34079125]; SRRM2 (IntAct) [PMID 28877994]; SRRT (IntAct) [PMID 28877994]; SSR1 (IntAct) [PMID 28877994].
CTNNA1 interacts with STEAP3 (BioGRID) [PMID 37381005]; STOML2 (IntAct) [PMID 28877994]; STON2 (IntAct) [PMID 28877994]; STX17 (IntAct/BioGRID) [PMID 24412244]; STX7 (BioGRID) [PMID 34079125]; SUZ12 (BioGRID) [PMID 27634302]; TAX1BP3 (BioGRID) [PMID 33961781]; TCF7L2 (IntAct/BioGRID) [PMID 30833792]; TDRD7 (IntAct/BioGRID) [PMID 24412244]; TES (BioGRID) [PMID 28378594, 33961781, 34079125]; TFCP2 (BioGRID) [PMID 31501420]; TFG (HPRD) [PMID 16212417]; TGM2 (HPRD) [PMID 16212417]; TGOLN2 (BioGRID) [PMID 35696571]; TJP1 (BioGRID/HPRD) [PMID 9214391, 34079125, 37381005]; TJP2 (BioGRID/HPRD) [PMID 10026224, 37381005]; TNIK (BioGRID) [PMID 34079125]; TP53BP2 (BioGRID) [PMID 34079125]; TRIM25 (BioGRID) [PMID 29117863]; TRIM33 (BioGRID) [PMID 35831314]; TRIM67 (BioGRID) [PMID 36215168]; TSN (BioGRID) [PMID 35831314]; TUBA1A (IntAct) [PMID 27291054]; TUBB3 (IntAct) [PMID 27291054]; TUBB4B (BioGRID) [PMID 35271311].
CTNNA1 interacts with TXNL1 (BioGRID) [PMID 37381005]; TYRO3 (IntAct/BioGRID) [PMID 35384245]; UBE2A (BioGRID) [PMID 28031328]; UBE2I (BioGRID) [PMID 15561718]; UNK (BioGRID) [PMID 25737280]; USP11 (BioGRID) [PMID 22863883]; UTRN (BioGRID) [PMID 34079125]; VCL (IntAct/DIP/BioGRID/HPRD) [PMID 9700171, 23292143, 26496610, 34079125, 35271311]; VCP (BioGRID) [PMID 23383273]; VEZT (BioGRID/HPRD) [PMID 11080149]; VIRMA (BioGRID) [PMID 29507755]; WARS1 (BioGRID) [PMID 35831314]; WDR5 (BioGRID) [PMID 33022573]; WDR76 (BioGRID) [PMID 31353912]; XPO7 (BioGRID) [PMID 22863883]; XRCC5 (HPRD) [PMID 16212417]; XRCC6 (BioGRID) [PMID 22863883]; YAP1 (IntAct/BioGRID) [PMID 21376238, 31501420]; YKT6 (BioGRID) [PMID 37381005]; ZBTB18 (IntAct) [PMID 35800763]; ZFP36L2 (BioGRID) [PMID 29449217]; ZGPAT (IntAct/BioGRID) [PMID 20936779]; ZNF189 (IntAct/BioGRID) [PMID 24412244]; ZNF510 (IntAct/BioGRID) [PMID 24412244]; ZRANB1 (BioGRID) [PMID 35944360].
CTNNA1 interacts with ZYX (BioGRID) [PMID 34079125].
CTNNA1 is in a complex with ARHGAP10 (CORUM) [PMID 16184169]; CTNNB1 (CORUM) [PMID 14993280].